Gene set: TG(20:4(5Z,8Z,11Z,14Z)/22:2(13Z,16Z)/18:4(6Z,9Z,12Z,15Z))
Species: Homo sapiens
Database: Harmonizome dataset HMDB Metabolites of Enzymes
Link: http://www.hmdb.ca/metabolites/HMDB54237
Set type: metabolite
Association: protein-metabolite associations by manual literature curation
Measurement: association by literature curation

Genes (34):
- APOA1 (apolipoprotein A1)
- APOA4 (apolipoprotein A4)
- APOA5 (apolipoprotein A5)
- APOB (apolipoprotein B)
- APOC3 (apolipoprotein C3)
- APOE (apolipoprotein E)
- CD36 (CD36 molecule (CD36 blood group))
- CEL (carboxyl ester lipase)
- CES1 (carboxylesterase 1)
- CETP (cholesteryl ester transfer protein)
- CPT1A (carnitine palmitoyltransferase 1A)
- CPT1B (carnitine palmitoyltransferase 1B)
- CPT2 (carnitine palmitoyltransferase 2)
- DGAT1 (diacylglycerol O-acyltransferase 1)
- DGAT2 (diacylglycerol O-acyltransferase 2)
- LIPA (lipase A, lysosomal acid type)
- LIPC (lipase C, hepatic type)
- LIPE (lipase E, hormone sensitive type)
- LIPF (lipase F, gastric type)
- LIPG (lipase G, endothelial type)
- LPL (lipoprotein lipase)
- MGLL (monoglyceride lipase)
- MOGAT1 (monoacylglycerol O-acyltransferase 1)
- MOGAT2 (monoacylglycerol O-acyltransferase 2)
- MOGAT3 (monoacylglycerol O-acyltransferase 3)
- MTTP (microsomal triglyceride transfer protein)
- P4HB (prolyl 4-hydroxylase subunit beta)
- PLB1 (phospholipase B1)
- PNLIP (pancreatic lipase)
- PNLIPRP1 (pancreatic lipase related protein 1)
- PNLIPRP2 (pancreatic lipase related protein 2 (gene/pseudogene))
- PNPLA3 (patatin like domain 3, 1-acylglycerol-3-phosphate O-acyltransferase)
- PNPLA4 (patatin like domain 4, phospholipase and triacylglycerol lipase)
- SLC27A1 (solute carrier family 27 member 1)
